Organism: Bos taurus
Source: Gene Ontology annotations
Aspect: biological process
Evidence codes: IEA electronic annotation

Genes annotated directly (2):
- SIX1 (SIX homeobox 1): involved in, IEA
- SIX4 (SIX homeobox 4): involved in, IEA

GO term: olfactory placode formation
The formation of a thickening of the neural ectoderm in the head region of the vertebrate embryo which develops into the olfactory region of the nasal cavity.
Identifier: GO:0030910
Parent terms: is a ectodermal placode formation; part of nose development; part of olfactory placode morphogenesis
